Epithelial cell, Cortex
Mus musculus, CellMarker 2.0

Cell Ontology: CL:0000066
Papers: Ageing compromises mouse thymus function and remodels epithelial cell differentiation. eLife 2020 (PMID 32840480)
Tissue: Cortex
Condition: normal

Marker genes (2):
- Cxcl12 (C-X-C motif chemokine ligand 12): experiment (PMID 32840480)
- Prss16 (serine protease 16 (thymus)): experiment (PMID 32840480)
